GO term: positive regulation of transcription initiation by RNA polymerase II
Species: Rattus norvegicus
Database: Gene Ontology annotations
Description: Any process that increases the rate, frequency or extent of a process involved in starting transcription from an RNA polymerase II promoter.
Identifier: GO:0060261
Synonyms: positive regulation of transcription initiation from RNA polymerase II promoter
Parent terms: is a positive regulation of transcription by RNA polymerase II; is a regulation of transcription initiation by RNA polymerase II; is a positive regulation of DNA-templated transcription initiation
Regulates: positively regulates transcription initiation at RNA polymerase II promoter
Child terms with annotated genes: positive regulation of RNA polymerase II transcription preinitiation complex assembly (7)
Aspect: biological process
Evidence codes: IBA biological aspect of ancestor; IEA electronic annotation; ISO sequence orthology; ISS sequence or structural similarity

Genes annotated directly (9):
- Dhx36 (DEAH-box helicase 36): involved in, ISS; IEA; ISO
- Ercc1 (ERCC excision repair 1, endonuclease non-catalytic subunit): acts upstream of or within, ISO
- Ercc6 (ERCC excision repair 6, chromatin remodeling factor): acts upstream of or within, ISO
- Kat8 (lysine acetyltransferase 8): involved in, ISS; ISO
- Med1 (mediator complex subunit 1): involved in, ISS; IEA; ISO
- Med18 (mediator complex subunit 18): involved in, IBA
- Med24 (mediator complex subunit 24): involved in, IBA; ISO
- Sub1 (SUB1 regulator of transcription): involved in, IEA
- Xpa (XPA, DNA damage recognition and repair factor): acts upstream of or within, ISO

Genes annotated directly: involved in, ISO (22):
Taf1, Znhit1, Myc, Paxip1, Taf4b, Nkx2-5, Hnf1b, Taf10, Med4, Taf13, Med13, Nfkb1, Med16, Gtf2a1, Med14, Pou5f1, Nfkbia, Taf11, Tbp, Taf3, Gtf2a2, Taf9

Genes annotated directly: involved in, IEA; ISO (13):
- Taf2 (TATA-box binding protein associated factor 2)
- Taf7 (TATA-box binding protein associated factor 7)
- Med17 (mediator complex subunit 17)
- Taf6 (TATA-box binding protein associated factor 6)
- Med30 (mediator complex subunit 30)
- Taf4 (TATA-box binding protein associated factor 4)
- Med12 (mediator complex subunit 12)
- Taf12 (TATA-box binding protein associated factor 12)
- Taf8 (TATA-box binding protein associated factor 8)
- Srf (serum response factor)
- Hnf1a (HNF1 homeobox A)
- Taf5 (TATA-box binding protein associated factor 5)
- Pias1 (protein inhibitor of activated STAT, 1)

Further genes annotated to more specific terms (6):
- Ikzf1 (IKAROS family zinc finger 1)
- Cand1 (cullin-associated and neddylation-dissociated 1)
- Wnt10b (Wnt family member 10B)
- Creb1 (cAMP responsive element binding protein 1)
- Tp53 (tumor protein p53)
- Ahr (aryl hydrocarbon receptor)
